Organism: Homo sapiens
Source: KEA3, STRING.bind library
Content: physical partners from STRING

Interacting proteins (43):
- REL (REL proto-oncogene, NF-kB subunit)
- TRAF5 (TNF receptor associated factor 5)
- TRAF2 (TNF receptor associated factor 2)
- UBE2D4 (ubiquitin conjugating enzyme E2 D4)
- HSP90AA1 (heat shock protein 90 alpha family class A member 1)
- PELI3 (pellino E3 ubiquitin protein ligase family member 3)
- PDZRN4 (PDZ domain containing ring finger 4)
- UBE2D2 (ubiquitin conjugating enzyme E2 D2)
- UBE2D3 (ubiquitin conjugating enzyme E2 D3)
- SGK3 (serum/glucocorticoid regulated kinase family member 3)
- A1BG-AS1 (A1BG antisense RNA 1)
- IGDCC3 (immunoglobulin superfamily DCC subclass member 3)
- UBE2D1 (ubiquitin conjugating enzyme E2 D1)
- UBE2T (ubiquitin conjugating enzyme E2 T)
- LRRK1 (leucine rich repeat kinase 1)
- UBE2N (ubiquitin conjugating enzyme E2 N)
- NGF (nerve growth factor)
- LRRK2 (leucine rich repeat kinase 2)
- PDZD2 (PDZ domain containing 2)
- TRAF7 (TNF receptor associated factor 7)
- PDZRN3 (PDZ domain containing ring finger 3)
- DLG5 (discs large MAGUK scaffold protein 5)
- TRAP1 (TNF receptor associated protein 1)
- GRID2IP (Grid2 interacting protein)
- UBE2E3 (ubiquitin conjugating enzyme E2 E3)
- CASK (calcium/calmodulin dependent serine protein kinase)
- TRAF6 (TNF receptor associated factor 6)
- TRAF4 (TNF receptor associated factor 4)
- TRAF1 (TNF receptor associated factor 1)
- PELI1 (pellino E3 ubiquitin protein ligase 1)
- TRAF3 (TNF receptor associated factor 3)
- MAGI3 (membrane associated guanylate kinase, WW and PDZ domain containing 3)
- RNF41 (ring finger protein 41)
- RNF151 (ring finger protein 151)
- PATJ (PATJ crumbs cell polarity complex component)
- LNX1 (ligand of numb-protein X 1)
- MIB1 (MIB E3 ubiquitin protein ligase 1)
- HSP90AB1 (heat shock protein 90 alpha family class B member 1)
- MIB2 (MIB E3 ubiquitin protein ligase 2)
- UBE2E1 (ubiquitin conjugating enzyme E2 E1)
- BIRC6 (baculoviral IAP repeat containing 6)
- PELI2 (pellino E3 ubiquitin protein ligase family member 2)
- UBE2E2 (ubiquitin conjugating enzyme E2 E2)

Kinase: PKDCC (protein kinase domain containing, cytoplasmic)
